# maternal-to-zygotic transition of gene expression

Organism: Rattus norvegicus
Source: Gene Ontology annotations
Aspect: biological process
Evidence codes: ISO sequence orthology

Any process that modulates the frequency, rate or extent of gene expression by which developmental control passes from the maternal genome to the zygotic genome.

Genes annotated directly (2):
- Pabpn1l (PABPN1 like): acts upstream of or within, ISO
- Btg4 (BTG anti-proliferation factor 4): acts upstream of or within, ISO

Further genes annotated to more specific terms (2):
Lsm14b, Nr5a2

Identifier: GO:0160021
Parent terms: is a regulation of gene expression
Child terms with annotated genes: zygotic genome activation (1); maternal mRNA clearance (1)
